MYPOP (Myb related transcription factor, partner of profilin)
Homo sapiens, ChEA3 tissue library, ovary

Content: genes co-expressed with the factor in samples of this tissue

Co-expressed genes (300):
TRMT61A, ZNF628, ORAI1, HSPBP1, PALM3, TMEM201, LBX2, SLC2A6, VPS9D1, CHPF, AKT1S1, RNF126, ATN1, PNKP, PRR7, C1orf159, RAB40C, ZNF296, WDR18, RNF224, ADGRL1, CD276, ADRM1, ZNF768, TMEM86B,
NCDN, POMGNT2, HNRNPM, DGKZ, SLX9, PWWP2B, ZSWIM9, TMEM175, PFKL, ZNF598, PEX10, IRAK1, SAPCD2, ZNHIT2, ZNF787, PTGES2, RBBP8NL, RFX1, NOSIP, SPATC1L, LRFN3, PTGER1, HIRA, ALG12, NPDC1,
WIZ, NCKIPSD, MTA1, TUBGCP2, GTPBP6, THAP4, ZSWIM4, ZNF316, RRS1, GLI4, ZNF513, SLC6A8, U2AF2, OVOL3, H2AX, MLC1, GSK3A, GRWD1, ZNF784, ESPN, SLC10A3, RBM14, CRIPAK, SLC19A1, CHMP1A,
SRSF9P1, TCHH, MED26, CC2D1A, FASN, DDX11, XXCOS-LUCA11.5, DUS1L, POLD1, GET4, FBXW5, BLOC1S4, CHERP, ABHD16B, SIX5, BCAR1, PLEKHF1, FANCA, LAMA5, PIGQ, RP11-296A18.5, LRFN4, CTC-428G20.1, BRD4, DENND4B,
AVPR2, CEP131, TSR3, DDX54, SH3GL1, ATAD3A, TMEM259, ARFRP1, NELFB, P2RY2, NXNL1, DNTTIP1, LCNL1, ULK1, EPN1, CPLANE2, SPATA2L, SRM, GIPC1, IRF2BP1, RABL6, RIPOR3, CCNQ, SF3A2, ANP32CP,
MOB2, RECQL4, TMEM161A, RUVBL2, NPRL3, QRFP, MC1R, NCOR2, TRIM28, RPSAP18, SNX21, RTL8C, TMEM198, SCRIB, IFRD2, RPL13, UCK1, MAP1S, UBTD1, PCBP1, ADCY5, ACOT7, IKBKG, TEDC1, SLC35H1,
CFL1, RPL28, PTBP1, ARHGDIA, ANKRD34A, WDR6, PRSS22, ZNF668, GJC2, MPP3, G6PC3, PTPN23, RAB1B, ARFGAP1, TMEM79, SSNA1, RP1-130H16.18, CSNK1G2, NUDT14, CDK11B, KLHL17, OTUB1, TYSND1, ANKRD20A11P, FNDC11,
DHRS4, GPR137, TP53I13, SCRN2, ARRDC1, SP6, ASIC1, PLXNA1, BRAT1, ACOT8, RTEL1-TNFRSF6B, DDX41, IDUA, PCGF2, GAS2L1, BCL9L, PHB1, NACC1, ZC3H18, NCLN, EWSR1, NEURL2, UBALD1, CLDN3, CTD-2105E13.6,
PHRF1, POLR3H, RSAD1, CAPN10, ZNF581, UBQLN4, PKMYT1, SLC29A2, INTS1, SPATA2, PIEZO1, KMT5C, NOC4L, PUSL1, SLC34A3, DDX12P, WASH2P, EEFSEC, CORO1B, CH507-9B2.5, DSPP, SLC22A31, NTN3, MAZ, PLEKHN1,
RNF26, MXD3, SNAPC2, DMWD, FSCN2, KPTN, ZBTB45P2, ZNF219, CDT1, DCAF15, RHBDF1, AMDHD2, PTPMT1, RP11-435I10.5, INF2, TMEM121, PNPLA2, MRI1, SLC2A4RG, RP11-274B21.4, FAM43A, UBE2S, INPP5E, PUS1, TMEM109,
SLC9A1, TNFRSF25, MRPS2, SF3B4, PRR14, FGFRL1, SLC66A1, KCNJ12, ERF, PANX2, C8orf82, AKAP8L, CCDC124, ENDOG, IMP3, ZNF213, CTU1, HMBS, RP11-551L14.7, EXOSC4, CIZ1, GNB2, LKAAEAR1, EMC10, SREBF1,
LTC4S, EMD, C19orf73, CICP14, TTLL12, LMX1B, BRF1, MADCAM1, BCKDK, DBNDD1, TMEM115, ATG4B, SLC75A1, VPS37C, BRME1, C16orf86, RHBDD3, OXLD1, MAP2K2, TAF4, PITX1, RRP1, COL6A1, HPCAL1, GPR153
